PMC10210466-12964 2023 1126 MOESM2 ESM.xlsx-starv down-Unnamed 1
Homo sapiens, Enrichr library Rummagene signatures

Study: PMC10210466
Set type: gene sets mined from supplementary tables of open-access papers
Resource: https://rummagene.com/

Labelled down (108):
A2M, AFP, AHSG, ALDH1A1, ANGPTL3, ANXA4, APOA4, APOB, APOC2, APOH, ATL2, ATP6AP2, BCLAF1, C5, C9, CAPNS1, CAST, CCDC47, CHST14, CLEC11A, COL12A1, COL18A1, COL6A1, COL9A1, COMP,
CORO1A, DHCR7, DHRS11, DKK1, ETFA, ETFB, F10, F13A1, F2, F2RL3, F5, FERMT3, FIS1, FMOD, GAL, GC, GCA, GLG1, GPM6A, GSN, GSTA1, GSTA2, GSTA3, GSTA5, HABP2,
HGFAC, HNRNPA0, HNRNPM, HSPG2, HTRA1, IGFBP2, ITGB3, ITIH1, ITIH2, ITIH3, ITIH4, KNG1, LDLR, LGALSL, LUM, MAPRE2, MASP1, MASP2, MGAT5, MVP, NCEH1, NUCB1, OIT3, OLFML2A, PDGFC,
PDIA6, PHB2, PLEK, PLG, PLTP, PLVAP, POSTN, PPID, RAB3GAP1, RBP4, RGN, SERPINC1, SERPIND1, SERPINF1, SERPINF2, SERPINH1, SLC25A5, SRI, STC1, STOML2, SYAP1, TFPI2, TGFBI, THADA, THBS1,
THBS4, TMEM43, TSKU, TSPAN17, TUBB1, TUFM, USO1, VTN
